Organism: Homo sapiens
Source: Alliance of Genome Resources disease annotations
Evidence codes: IAGP association of genotype and phenotype; IEA electronic annotation

Associated genes (6):
- ADRA2A (adrenoceptor alpha 2A): implicated, IAGP
- PPARG (peroxisome proliferator activated receptor gamma): implicated via orthology, IEA based on Pparg (Mmu)
- CAV1 (caveolin 1): implicated, IAGP
- LMNA (lamin A/C): implicated, IAGP PMID:10655060 | implicated via orthology, IEA based on Lmna (Mmu)
- PLAAT3 (phospholipase A and acyltransferase 3): implicated, IAGP
- ZMPSTE24 (zinc metallopeptidase STE24): implicated via orthology, IEA based on Zmpste24 (Mmu)

Further genes annotated to more specific terms (6):
CIDEC LIPE LMNB1 LMNB2 NOTCH3 PLIN1

Disease: familial partial lipodystrophy
A partial lipodystrophy characterized by abnormal subcutaneous adipose tissue distribution beginning in late childhood or early adult life.
Identifier: DOID:0050440
Synonyms: familial partial lipodystrophies; Koberling Dunnigan Syndrome; reverse partial lipodystrophies; reverse partial lipodystrophy
Parent terms: is a partial lipodystrophy
Child terms with annotated genes: familial partial lipodystrophy type 2 (3); familial partial lipodystrophy type 5 (1); familial partial lipodystrophy type 3 (1); familial partial lipodystrophy type 4 (1); familial partial lipodystrophy type 6 (1); familial partial lipodystrophy type 1 (1)
